Organism: Homo sapiens
Source: Harmonizome dataset HPO Gene-Disease Associations
Set type: phenotype
Association: gene-phenotype associations by mapping disease genes to disease phenotypes
Measurement: association by data aggregation

Genes (6):
NUP155, SCN5A, CLIC2, LMNA, DMPK, SCN3B

Set: atrial flutter
A type of atrial arrhythmia characterized by atrial rates of between 240 and 400 beats per minute and some degree of atrioventricular node conduction block. Typically, the ventricular rate is half the atrial rate. In the EKG; atrial flutter waves are observed as sawtooth-like atrial activity. Pathophysiologically, atrial flutter is a form of atrial reentry in which there is a premature electrical impulse creates a self-propagating circuit. (Human Phenotype Ontology, HP_0004749)
Link: http://compbio.charite.de/hpoweb/showterm?id=HP:0004749
